Organism: Rattus norvegicus
Source: Gene Ontology annotations
Aspect: biological process
Evidence codes: IBA biological aspect of ancestor; IEA electronic annotation; ISO sequence orthology; ISS sequence or structural similarity

Genes annotated directly (2):
- Isy1 (ISY1 spliceosome associated protein): involved in, IBA
- Slu7 (spliceosome associated SLU7): involved in, IEA; ISO; ISS PMID:15181151

GO term: mRNA 3'-splice site recognition
Recognition of the intron 3'-splice site by components of the assembling U2- or U12-type spliceosome.
Identifier: GO:0000389
Synonyms: nuclear mRNA 3'-splice site recognition
Parent terms: is a mRNA splice site recognition
